microRNA: mmu-miR-3079-3p
Species: Mus musculus
Database: DIANA-TarBase v9

Targets supported by HITS-CLIP (3):
Zfp292, B4galt1, Srsf6
